GO term: cell-cell contact zone
Species: Dictyostelium discoideum
Database: Gene Ontology annotations
Description: Extended zone of intimate apposition between two cells containing one or more types of intercellular junctions, e.g., the intercalated disk of muscle.
Identifier: GO:0044291
Synonyms: cell cell contact zone
Parent terms: is a cell-cell junction
Aspect: cellular component
Evidence codes: IBA biological aspect of ancestor

Genes annotated directly: is active in, IBA (5):
DDB_G0281499 DDB_G0290921 fip-1 fip-2 vinA
